# NADH metabolic process

Organism: Homo sapiens
Source: miEAA, miRPathDB GO Biological process mature

microRNAs (22):
hsa-miR-484 hsa-miR-1301-3p hsa-miR-615-3p hsa-miR-296-3p hsa-miR-518c-3p hsa-miR-30a-5p hsa-miR-1296-5p hsa-miR-17-5p hsa-miR-96-5p hsa-miR-324-5p hsa-miR-125b-5p hsa-miR-935 hsa-miR-423-5p hsa-miR-125a-5p hsa-miR-19a-3p hsa-miR-1233-5p hsa-miR-425-3p hsa-miR-3177-3p hsa-miR-331-3p hsa-miR-18a-3p hsa-miR-3191-3p hsa-miR-222-3p
